Organism: Mus musculus
Source: MSigDB 2026.2.Mm, GO biological process

Members (20):
Vapb Ficd Ern2 Ern1 Rtcb Xbp1 Tmem33 Cops5 Pdia6 Hspa5 Tmbim6 Bfar Dnajb9 Ptpn1 Ddrgk1 Agr2 Parp16 Dnajc10 Ufl1 Zbtb8os

Gene list: GOBP_IRE1_MEDIATED_UNFOLDED_PROTEIN_RESPONSE
IRE1-mediated unfolded protein response
Exact source: GO:0036498
